Organism: Saccharomyces cerevisiae
Source: YeastEnrichr library GO Cellular Component 2018
Set type: genes annotated to a Gene Ontology cellular component

Genes (14):
- CTA1 (catalase A)
- DAL7 (malate synthase DAL7)
- DCI1 (putative dodecenoyl-CoA isomerase DCI1)
- ECI1 (dodecenoyl-CoA isomerase)
- GPX1 (glutathione peroxidase GPX1)
- HYR1 (peroxiredoxin HYR1)
- LPX1 (triglyceride lipase)
- MDH3 (malate dehydrogenase MDH3)
- MLS1 (malate synthase MLS1)
- PCS60 (Pcs60p)
- POT1 (acetyl-CoA C-acyltransferase)
- POX1 (acyl-CoA oxidase)
- SPS19 (2,4-dienoyl-CoA reductase (NADPH))
- TES1 (palmitoyl-CoA hydrolase)

Gene set: microbody lumen (GO:0031907)
